Gene set: Hodgkin and Reed-Sternberg Cells Reprogramming
Species: Homo sapiens
Database: Enrichr library Elsevier Pathway Collection
Set type: genes taking part in a curated pathway
Resource: http://www.transgene.ru/disease-pathways/

Genes (23):
MSC, POU2F2, ADAM17, DTX1, GATA2, IL21R, PAX5, STAT5A, POU2AF1, EBF1, IL21, NOTCH1, ID2, TCF3, IL13, SPI1, STAT5B, JAK1, JAG1, GATA3, IL13RA1, SOCS1, JAK2
